9-Acridinamine
Homo sapiens, DSigDB

Evidence: ChEMBL activity

Targets (1):
- HSD17B10 (hydroxysteroid 17-beta dehydrogenase 10): Potency 31622.8 nM
